GO term: actin crosslink formation
Species: Aspergillus nidulans FGSC A4
Database: Gene Ontology annotations
Description: The process in which two or more actin filaments are connected together by proteins that act as crosslinks between the filaments. The crosslinked filaments may be on the same or differing axes.
Identifier: GO:0051764
Synonyms: actin crosslinking; formation of actin crosslink
Parent terms: is a actin filament organization
Aspect: biological process
Evidence codes: IEA electronic annotation

Genes annotated directly (1):
- ANIA_07707 (alpha-actinin, sarcomeric (f-actin cross linking protein)): involved in, IEA
